Organism: Drosophila melanogaster
Source: FlyBase phenotype annotations (phenotypic class, or the anatomical structure affected)

Genes whose perturbation gives this phenotype (2):
- ham (hamlet): ham<1> (somatic clone) PMID:22197833
- Sema1a (Semaphorin 1a): Sema1a<k13702> (cell non-autonomous, somatic clone) PMID:17224402

Phenotype: adult olfactory receptor neuron Or43a
Adult olfactory receptor neuron (ORN) that expresses Or43a (Benton et al., 2025). Its dendrite transduces signals from antennal intermediate sensillum ai3 and it responds to indoles and alcohols (Benton et al., 2025). It expresses sNPF (Carlsson et al., 2010). It innervates the antennal lobe glomerulus DA4l bilaterally, fasciculating with the antennal lobe commissure (Kaur et al., 2019). It develops from an Naa precursor (Benton et al., 2025). There are approximately 20 of these on each side (Benton et al., 2025).
Identifier: FBbt:00067048
Synonyms: adult ORN Or43a; ORN (Or43a); ORN ai3C; ORN at3C; ORN at3Y; ORN_DA4l
Parent terms: is a sNPF neuron; is a antennal olfactory receptor neuron of intermediate sensillum; is a bilateral antennal lobe receptor neuron; is a adult neurosecretory neuron; is a adult peptidergic neuron
